Organism: Homo sapiens
Source: Harmonizome dataset GeneRIF Biological Term Annotations
Set type: biological term
Association: gene-biological term associations from literature-supported statements describing functions of genes
Measurement: association by literature curation

Genes (22):
PIM1, CCNB1, CDKN1A, FUS, MAPK14, APC, MOS, BUB1B, TP53, NPM1, E2F1, FBXW7, AURKB, RB1, GATA6, AURKA, PRKDC, STMN1, PKM, BIRC5, BRCA2, ERBB2

Gene set: polyploidy
